# sarcoplasmic reticulum

Organism: Caenorhabditis elegans
Source: Gene Ontology annotations
Aspect: cellular component
Evidence codes: HDA high-throughput direct assay; IBA biological aspect of ancestor; IDA direct assay

A fine reticular network of membrane-limited elements that pervades the sarcoplasm of a muscle cell; continuous over large portions of the cell and with the nuclear envelope; that part of the endoplasmic reticulum specialized for calcium release, uptake and storage.

Genes annotated directly (19):
- unc-68 (Ryanodine receptor): is active in, IBA
- itr-1 (Inositol 1,4,5-trisphosphate receptor itr-1): is active in, IBA
- dgtr-1 (Acyltransferase): located in, HDA (part of body wall muscle cell) PMID:21611156
- K07F5.22 (Protein kish): located in, HDA (part of body wall muscle cell) PMID:21611156
- K08C7.6 (GLPGLI family protein): located in, HDA (part of body wall muscle cell) PMID:21611156
- slc-17.1 (Sialin): located in, HDA (part of body wall muscle cell) PMID:21611156
- ndx-1 (Putative nudix hydrolase 1): located in, HDA (part of body wall muscle cell) PMID:21611156
- spcs-2 (Signal peptidase complex subunit 2): located in, HDA (part of body wall muscle cell) PMID:21611156
- ptp-1 (Tyrosine-protein phosphatase 1): located in, HDA (part of body wall muscle cell) PMID:21611156
- T03G6.3 (Ectonucleotide pyrophosphatase/phosphodiesterase family member 6): located in, HDA (part of body wall muscle cell) PMID:21611156
- oig-2 (Ig-like domain-containing protein): located in, HDA (part of body wall muscle cell) PMID:21611156
- ccch-1 (C3H1-type domain-containing protein): located in, HDA (part of body wall muscle cell) PMID:21611156
- C29F5.1 (START domain-containing protein): located in, HDA (part of body wall muscle cell) PMID:21611156
- mekk-3 (non-specific serine/threonine protein kinase): located in, HDA (part of body wall muscle cell) PMID:21611156
- F44A2.5 (MIF4G domain-containing protein): located in, HDA (part of body wall muscle cell) PMID:21611156
- sca-1 (Calcium-transporting ATPase): located in, IDA (part of body wall muscle cell) PMID:11559701; IDA PMID:22768340
- Y54E5A.5 (Polysaccharide biosynthesis domain-containing protein): located in, HDA (part of body wall muscle cell) PMID:21611156
- F57C2.5 (Strictosidine synthase conserved region domain-containing protein): located in, HDA (part of body wall muscle cell) PMID:21611156
- emc-2 (ER membrane protein complex subunit 2): located in, HDA (part of body wall muscle cell) PMID:21611156

Further genes annotated to more specific terms (5):
csq-1, pmr-1, rnf-121, tric-1B.1, tric-1B.2

Identifier: GO:0016529
Parent terms: is a endoplasmic reticulum; part of sarcoplasm
Child terms with annotated genes: sarcoplasmic reticulum membrane (6); sarcoplasmic reticulum lumen (1)
